# regulation of feeding behavior

Organism: Gallus gallus
Source: Gene Ontology annotations
Aspect: biological process
Evidence codes: IBA biological aspect of ancestor; IEA electronic annotation; IMP mutant phenotype

Any process that modulates the rate, frequency or extent of the behavior associated with the intake of food.

Genes annotated directly (3):
- LOC121111891 (orexigenic neuropeptide QRFP-like): involved in, IBA; IEA
- MC4R (melanocortin 4 receptor): involved in, IBA
- PCK1 (phosphoenolpyruvate carboxykinase 1): involved in, IMP PMID:14653465

Genes annotated directly: involved in, IEA (6):
LOC107052576 FAM237A GPR171 MC3R PMCH LEPR

Further genes annotated to more specific terms (5):
NR4A3, AGRP, NPY2R, GNAI1, CFAP20

Identifier: GO:0060259
Synonyms: regulation of feeding behaviour
Parent terms: is a regulation of behavior
Regulates: regulates feeding behavior
Child terms with annotated genes: regulation of eating behavior (2); negative regulation of feeding behavior (1); positive regulation of feeding behavior (3)
